Organism: Homo sapiens
Source: KEA3, Cheng.PPI library
Content: binding partners compiled by Cheng and colleagues

Interacting proteins (22):
LCK, PIK3R1, CBL, SHC1, RANBP9, TNS2, SRC, PIK3R3, ERRFI1, NCK2, PTPN11, SIRT3, SOCS1, SHC3, IL2RG, GAS6, ADAM10, PLCG1, IL15RA, ELAVL1, PIK3R2, TNK2

Kinase: AXL (AXL receptor tyrosine kinase)
